# Non-small cell lung cancer

Organism: Homo sapiens
Source: miEAA, miRPathDB WikiPathways mature

microRNAs (145):
hsa-let-7a-5p, hsa-let-7b-5p, hsa-let-7c-5p, hsa-let-7g-5p, hsa-miR-1-3p, hsa-miR-1-5p, hsa-miR-101-3p, hsa-miR-105-5p, hsa-miR-106a-5p, hsa-miR-10b-5p, hsa-miR-1179, hsa-miR-1199-3p, hsa-miR-124-3p, hsa-miR-125a-5p, hsa-miR-125b-5p, hsa-miR-126-3p, hsa-miR-1268a, hsa-miR-1268b, hsa-miR-128-3p, hsa-miR-1298-5p, hsa-miR-132-3p, hsa-miR-133a-3p, hsa-miR-134-5p, hsa-miR-141-3p, hsa-miR-142-5p,
hsa-miR-143-3p, hsa-miR-145-5p, hsa-miR-146a-5p, hsa-miR-146b-5p, hsa-miR-148a-3p, hsa-miR-148b-3p, hsa-miR-152-3p, hsa-miR-1537-5p, hsa-miR-155-3p, hsa-miR-155-5p, hsa-miR-15a-5p, hsa-miR-15b-5p, hsa-miR-16-5p, hsa-miR-181a-5p, hsa-miR-184, hsa-miR-193a-3p, hsa-miR-193a-5p, hsa-miR-193b-3p, hsa-miR-195-5p, hsa-miR-196b-3p, hsa-miR-199a-5p, hsa-miR-19a-3p, hsa-miR-200a-3p, hsa-miR-203a-3p, hsa-miR-203a-5p,
hsa-miR-2054, hsa-miR-206, hsa-miR-20b-5p, hsa-miR-21-5p, hsa-miR-212-3p, hsa-miR-214-3p, hsa-miR-214-5p, hsa-miR-216b-5p, hsa-miR-22-3p, hsa-miR-221-3p, hsa-miR-223-3p, hsa-miR-224-5p, hsa-miR-23b-3p, hsa-miR-27a-3p, hsa-miR-27a-5p, hsa-miR-28-3p, hsa-miR-28-5p, hsa-miR-2861, hsa-miR-298, hsa-miR-29a-3p, hsa-miR-29b-1-5p, hsa-miR-29b-3p, hsa-miR-30a-5p, hsa-miR-30c-5p, hsa-miR-3157-5p,
hsa-miR-326, hsa-miR-330-5p, hsa-miR-331-3p, hsa-miR-34a-5p, hsa-miR-34b-3p, hsa-miR-34c-5p, hsa-miR-365a-3p, hsa-miR-370-3p, hsa-miR-371b-3p, hsa-miR-378a-3p, hsa-miR-3927-5p, hsa-miR-422a, hsa-miR-424-5p, hsa-miR-4310, hsa-miR-4418, hsa-miR-448, hsa-miR-449a, hsa-miR-451a, hsa-miR-4632-3p, hsa-miR-4633-3p, hsa-miR-4643, hsa-miR-4680-3p, hsa-miR-4682, hsa-miR-4689, hsa-miR-4691-3p,
hsa-miR-4703-3p, hsa-miR-4718, hsa-miR-4734, hsa-miR-4795-5p, hsa-miR-487a-3p, hsa-miR-490-5p, hsa-miR-491-3p, hsa-miR-492, hsa-miR-494-3p, hsa-miR-497-5p, hsa-miR-4999-5p, hsa-miR-503-5p, hsa-miR-504-5p, hsa-miR-509-5p, hsa-miR-518c-3p, hsa-miR-5197-5p, hsa-miR-525-5p, hsa-miR-541-5p, hsa-miR-542-3p, hsa-miR-548an, hsa-miR-550a-3p, hsa-miR-5590-3p, hsa-miR-574-3p, hsa-miR-582-5p, hsa-miR-585-3p,
hsa-miR-590-5p, hsa-miR-621, hsa-miR-624-5p, hsa-miR-6500-5p, hsa-miR-663a, hsa-miR-668-3p, hsa-miR-6764-3p, hsa-miR-6789-3p, hsa-miR-6824-3p, hsa-miR-6874-5p, hsa-miR-6882-5p, hsa-miR-7-5p, hsa-miR-708-5p, hsa-miR-7157-5p, hsa-miR-7845-5p, hsa-miR-875-5p, hsa-miR-892b, hsa-miR-9-3p, hsa-miR-95-3p, hsa-miR-96-5p
